Gene list: ZNF543 human tf ARCHS4 coexpression
Species: Homo sapiens
Database: Enrichr library ARCHS4 TFs Coexp
Set type: genes whose expression correlates most with the named gene across public RNA-seq samples
Resource: http://amp.pharm.mssm.edu/archs4

Genes (299):
ABC14-864958H18.2, AC005779.2, AC016712.1, AC073065.3, AC110926.4, AC144530.1, AC156455.2, ACOXL, ADGRD2, ADGRG2, AL162151.3, AL365202.1, AL596220.1, AMD1P4, ANKRD36B, AP006285.1, AP006285.2, AP4S1, AP5S1, ASB3, ASZ1, ATRX, BAG4, BANF2, BDP1P,
BMS1P21, C1orf167, C1orf174, C2CD4A, C4orf36, CA5A, CABP4, CASP2, CBR4, CBX5, CCDC62, CDKAL1, CEP89, CEP95, CFAP97D1, CIBAR1P2, CPSF6, CSNK1A1, CSTL1, CTB-134H23.3, CTC-448F2.3, CTD-2666L21.3, CYP20A1, DAAM1, DCUN1D1,
DDX52, DEFB108B, DELEC1, DFFA, DNAH14, DNAH17, DNAJB9, DYNAP, EFCAB6, EIF4E, EIF4EP5, EPPIN, ERCC6L2, EXOSC6, F2RL3, FABP5P10, FAM135A, FAM171B, FAM184B, FBXO36, FER1L5, FKBP9P1, FOXL2NB, FPGT-TNNI3K, FUT1,
GAN, GINS4, GNAI3, GPR137C, GRK7, GTF2IP7, GUSBP1, GUSBP2, HCAR1, HMGB1P12, HMGN1P10, HNRNPH3, HTRA4, HYKK, ICE2, IFT81, IGHVII-20-3, IQCC, KCNA7, KCNC4, KCNG4, KCNV1, KIAA0586, KIF6, KLHL28,
KLHL7, KRABD5, LA16C-431H6.6, LDHAL6CP, LDHC, LHFPL5, LLNLF-187D8.1, LRMDA, LRRC37A7P, LRRC49, LRRIQ4, LRRTM4, MACROD2, MAGEB10, MARCHF6, MED21, METTL2B, MGA, MISO1, MMS22L, MOGAT3, MORN3, MRLN, MRPL42, MSANTD1,
MTHFSD, MTPAP, NACAP8, NDUFB10P2, NIM1K, NOS1, NPAP1, NPFFR1, NPIPB9, NRXN1, NT5DC1, NUS1P2, OACYLP, OR11A1, OR7D2, OTUD6A, PACRGL, PAFAH1B2, PCBP3, PCDHA1, PCDHA9, PCDHB1, PCMTD1, PDCD6IPP2, PDE4C,
PHF13, PKD1L2, PLA2G4C, POLN, POLR2J4, POMK, PREX2, PTBP2, PTGR2, RANBP17, RBM41, RGPD5, RIC3, RNF180, RNF222, RNPC3, RO60, RP1-159A19.3, RP1-217P22.2, RP1-76C18.1, RP11-108B14.4, RP11-109N23.5, RP11-111M22.2, RP11-15B17.2, RP11-169L17.3,
RP11-177B4.1, RP11-208P4.1, RP11-217O12.1, RP11-218F4.2, RP11-269M20.1, RP11-274B21.13, RP11-307A17.2, RP11-373E16.1, RP11-386I23.1, RP11-428G5.7, RP11-428P16.2, RP11-435I10.4, RP11-462H3.2, RP11-484D2.3, RP11-485M7.1, RP11-515E23.1, RP11-52B19.1, RP11-586D19.1, RP11-597G23.1, RP11-606M12.1, RP11-611O2.3, RP11-6J24.3, RP11-718B12.5, RP11-720N19.1, RP11-73M18.11,
RP11-744D14.1, RP11-74M13.4, RP11-760D2.10, RP11-956J14.2, RP4-631H13.6, RP4-669P10.19, RP5-1000K24.2, RPL12P13, RPL12P18, RPL23AP14, RPL23AP94, RPL36AP15, RPL36AP33, RPL37P25, RPL3P2, RPL5P32, RPL7AP33, RPL7L1P1, RRN3P1, SAR1A, SCRN3, SH2D6, SHPRH, SLC10A5, SLC2A13,
SLC36A2, SLC44A3-AS1, SLC60A2, SLIRP-OT1, SLU7, SMG1P5, SMU1, SMYD4, SPATA6L, SPIRE2, SPRING1, SRP9, SSTR2, ST13P20, STARD3NL, STMND1, STRN3, SUGT1P3, TAF1L, TCEANC, THG1L, TLK1, TLL2, TMA16, TMC2,
TMEM106B, TMEM209, TMEM213, TMEM236, TMEM41B, TMPRSS11BNL, TOR1AIP2, TPTE2P2, TRMT61B, TSEN2, TSPYL1, TYW5, UQCRHL, WNK3, XRCC2, YWHAQP5, ZKSCAN3, ZNF19, ZNF195, ZNF234, ZNF285, ZNF286A, ZNF292, ZNF345, ZNF382,
ZNF383, ZNF426, ZNF483, ZNF529, ZNF550, ZNF566, ZNF567, ZNF605, ZNF620, ZNF626, ZNF662, ZNF667, ZNF70, ZNF711, ZNF737, ZNF774, ZNF814, ZNF826P, ZNF829, ZNF850, ZNF891, ZNF91, ZNF969P, ZPBP2
